positive regulation of Wnt signaling pathway, planar cell polarity pathway (GO:2000096)
Mus musculus, miEAA, GO Annotations indirect mature

microRNAs (40):
- mmu-miR-340-5p
- mmu-miR-19b-3p
- mmu-miR-541-5p
- mmu-miR-362-5p
- mmu-miR-3110-5p
- mmu-miR-302b-3p
- mmu-miR-344e-3p
- mmu-miR-410-3p
- mmu-miR-150-5p
- mmu-miR-302d-3p
- mmu-miR-495-3p
- mmu-miR-3065-5p
- mmu-miR-291a-3p
- mmu-miR-3085-3p
- mmu-miR-324-3p
- mmu-miR-301b-3p
- mmu-miR-5125
- mmu-miR-1192
- mmu-miR-124-3p
- mmu-miR-1199-5p
- mmu-miR-295-3p
- mmu-miR-297b-5p
- mmu-miR-146b-5p
- mmu-miR-466f-3p
- mmu-miR-3064-5p
- mmu-miR-129-2-3p
- mmu-miR-669f-3p
- mmu-miR-467f
- mmu-miR-344d-3p
- mmu-miR-105
- mmu-miR-669b-5p
- mmu-miR-466l-3p
- mmu-miR-302a-3p
- mmu-miR-294-3p
- mmu-miR-425-5p
- mmu-miR-24-3p
- mmu-miR-297b-3p
- mmu-miR-129-1-3p
- mmu-miR-146a-5p
- mmu-miR-5127
